Organism: Homo sapiens
Source: Harmonizome dataset DISEASES Curated Gene-Disease Association Evidence Scores
Set type: disease
Association: gene-disease associations by integrating evidence from manual literature curation
Measurement: association by literature curation

Genes (189):
COLQ, TYMP, MYLK2, FGD4, KBTBD13, BRAF, TNNT2, LAMA4, TRAPPC11, INF2, PRPS1, CHRNB1, DPM1, ZFPM2, TWNK, BSCL2, GATA4, SCN5A, DPM3, POLG2, DNM2, DSP, KRAS, DNAJC19, TRIM32,
LARGE1, FKRP, TGFB3, PLEKHG5, H2AC11, DHTKD1, DMD, FKTN, CALR3, PDK3, POMGNT2, TBX20, SGCA, TXNDC12, SYNE1, MPZ, NPPA, LRSAM1, POLG, RYR2, AIFM1, TNNC1, GFPT1, MAP2K2, PABPN1,
DPAGT1, AARS1, DMPK, ANKRD1, LDB3, MTMR2, HK1, SLC25A4, CHRND, SGCD, CHAT, RRM2B, TNNT1, AGK, CHRNE, PKP2, POMT2, GATAD1, LITAF, DES, DNAJB6, KCNA1, TMPO, MYL3, TRIM2,
PRDM16, TCAP, ACTC1, CAV3, TPM3, CNBP, DSG2, DSC2, TRPV4, NDRG1, TAFAZZIN, KIF1B, MED25, SBF2, COL6A3, TTN, CFL2, TPM1, EYA4, KARS1, RYR1, FLNC, BIN1, HSPB1, KLHL40,
SLC1A3, DAG1, MYPN, POMK, EMD, MYH7, GJB1, MUSK, CSRP3, CACNA1S, ATP2A1, SCO2, LAMA2, EGR2, DYSF, CACNB4, NEFL, PRX, COL6A1, MFN2, GMPPB, MGME1, CTNNA3, SH3TC2, LMNA,
VCL, CLCN1, SYNE2, NEB, TSFM, PSEN2, PLEC, TMEM43, RXYLT1, SGCG, TPM2, TNNI3, MTO1, DYNC1H1, RAB7A, CAPN3, ACADVL, SDHA, POMT1, MYL2, MAP2K1, DPM2, RBM20, HSPB8, JPH2,
JUP, CRYAB, ITGA7, CHRNA1, FIG4, MYH6, ABCC9, SCN4A, GARS1, SELENON, BAG3, AARS2, PLN, CRPPA, B3GALNT2, GNB4, ANO5, YARS1, DNA2, PSEN1, POMGNT1, PRKAG2, AGRN, ACTA1, COL6A2,
GJA5, CACNA1A, NEXN, MYOT, B3GNT1, PMP22, RAPSN, DOK7, ACTN2, SGCB, SBF1, MYOZ2, GDAP1, MYBPC3

Gene set: myopathy
A muscular disease in which the muscle fibers do not function resulting in muscular weakness. (Experimental Factor Ontology, EFO_0004145)
